Organism: Homo sapiens
Source: Harmonizome dataset TISSUES Curated Tissue Protein Expression Evidence Scores
Set type: tissue
Association: protein-tissue associations by integrating evidence from manual literature curation
Measurement: association by literature curation

Genes (48):
TCAIM, ADAT2, ANKRD19P, FZD7, FZD9, GSTA4, FZD1, RHOA, AGTPBP1, KLC4, FGF8, LTA4H, FZD10, NFASC, GON4L, CD38, SRP72, ZNF517, CARMIL1, KIDINS220, LITAF, HEPHL1, ZC3H14, FZD4, FZD5,
SIRPB1, CAPN13, GBP6, EOGT, MSRB3, ESYT2, PCNX3, RTTN, XPNPEP3, STARD3, FGD5, DSN1, GRB7, UIMC1, KRT78, PHF19, FZD2, ARMC9, ZNF766, LRRC8E, CEP55, AIFM2, MAPK6

Set: gastroesophageal junction
The junction between the stomach and the esophagus; the place where the esophagus connects to the stomach. (BRENDA Tissue and Enzyme Source Ontology, BTO_0004364)
